Organism: Rattus norvegicus
Source: Rat Genome Database disease ontology annotations
Evidence codes: ISO sequence orthology

Genes annotated directly (1):
- Celsr1 (cadherin, EGF LAG seven-pass G-type receptor 1): ISO from CTD; ISO from OMIM; ISO from ClinVar PMID:25741868

Disease: yellow nail syndrome
A syndrome that is characterized by an accumulation of protein-rich fluid (lymph) in the soft layers of tissue under the skin resulting in pleural effusions, lymphedema (due to lymphatic hypoplasia) and yellow dystrophic nails hat lack a cuticle, grow slowly, and are loose or detached.
Identifier: DOID:0050468
Synonyms: lymphedema and yellow nails; YNS
Parent terms: is a pigmentation disease; is a syndrome; is a lymphedema; is a Malformed Nails
